Organism: Mus musculus
Source: miEAA, miRWalk GO mature

microRNAs (7):
mmu-let-7b-5p mmu-miR-101a-3p mmu-miR-149-5p mmu-miR-181a-5p mmu-miR-181b-5p mmu-miR-26a-5p mmu-miR-709

microRNA set: GO0032287 peripheral nervous system myelin maintenance
